Gene set: positive regulation of mucus secretion
Species: Homo sapiens
Database: Harmonizome dataset GO Biological Process Annotations 2015
Description: Any process that activates or increases the frequency, rate or extent of the regulated release of mucus from a cell or a tissue. (Gene Ontology, GO_0070257)
Link: http://amigo.geneontology.org/amigo/term/GO:0070257
Set type: biological process

Genes (8):
- ALOX12B (arachidonate 12-lipoxygenase, 12R type)
- CYBA (cytochrome b-245 alpha chain)
- ATG5 (autophagy related 5)
- PRKCE (protein kinase C epsilon)
- ADORA3 (adenosine A3 receptor)
- ATG7 (autophagy related 7)
- SYTL2 (synaptotagmin like 2)
- P2RY2 (purinergic receptor P2Y2)
